# gga-miR-2184b-5p

Organism: Gallus gallus
Source: miRDB v6.0
Method: targets predicted by MirTarget, scored from 50 to 100; a score above 80 is most likely real

Predicted targets, score 80 to 90 (55):
- AFF4 (AF4/FMR2 family member 4)
- AGO1 (argonaute 1, RISC catalytic component)
- ANK3 (ankyrin 3)
- ARID4A (AT-rich interaction domain 4A)
- ATL2 (atlastin GTPase 2)
- BCL2 (BCL2 apoptosis regulator)
- BCO2 (beta-carotene oxygenase 2)
- BNC2 (basonuclin 2)
- CALD1 (caldesmon 1)
- CAMSAP1 (calmodulin regulated spectrin associated protein 1)
- CRIM1 (cysteine rich transmembrane BMP regulator 1)
- CYBRD1 (cytochrome b reductase 1)
- DAAM1 (dishevelled associated activator of morphogenesis 1)
- FAM76A (family with sequence similarity 76 member A)
- FGD3 (FYVE, RhoGEF and PH domain containing 3)
- FNDC7 (fibronectin type III domain containing 7)
- FOXN2 (forkhead box N2)
- FOXP2 (forkhead box P2)
- GNAT2 (G protein subunit alpha transducin 2)
- GPD1L (glycerol-3-phosphate dehydrogenase 1 like)
- GPR27 (G protein-coupled receptor 27)
- HRH4 (histamine receptor H3)
- IL16 (interleukin 16)
- KCNS2 (potassium voltage-gated channel modifier subfamily S member 2)
- KIAA1671 (KIAA1671)
- KNTC1 (kinetochore associated 1)
- KRT75L2 (KRT75L1 keratin, type II cytoskeletal 75-like 2)
- LEF1 (lymphoid enhancer binding factor 1)
- LHX2 (LIM homeobox 2)
- MIER3 (MIER family member 3)
- MINA (MYC induced nuclear antigen)
- MITF (melanocyte inducing transcription factor)
- MTDH (metadherin)
- MTM1 (myotubularin 1)
- PAPOLB (poly(A) polymerase beta)
- PATJ (PATJ, crumbs cell polarity complex component)
- PDGFRA (platelet-derived growth factor receptor, alpha polypeptide)
- PHF19 (PHD finger protein 19)
- PJA2 (praja ring finger ubiquitin ligase 2)
- PPP1R14D (protein phosphatase 1 regulatory inhibitor subunit 14D)
- PPP2R5D (protein phosphatase 2 regulatory subunit B'delta)
- PRKCI (protein kinase C iota)
- PSMD10 (proteasome 26S subunit, non-ATPase 10)
- PTPRG (protein tyrosine phosphatase, receptor type G)
- RB1 (RB transcriptional corepressor 1)
- RELN (reelin)
- RMND5A (required for meiotic nuclear division 5 homolog A)
- SLC12A1 (solute carrier family 12 member 1)
- SLC45A2 (solute carrier family 45 member 2)
- SRP54 (signal recognition particle 54)
- STRN3 (striatin 3)
- TFDP1 (transcription factor Dp-1)
- TRIB2 (tribbles pseudokinase 2)
- ZNF131 (zinc finger protein 131)
- ZNF384 (zinc finger protein 384)

Predicted targets, score 90 to 100 (21):
PHF6, TRAF7, CDH9, USP24, MGAT4A, RPP38, TNFRSF11B, UBP1, ANP32A, CASP2, OXSR1, TM9SF3, NAV3, E2F5, SVIP, PGBD5, POU3F3, GPR22, MYLK4, USP15, JMJD1C

Transcript models since retired from RefSeq, score 80 or more (33):
XM_001231540, XM_004941933, XM_004949394, XM_015277715, XM_015277930, XM_015278073, XM_015278687, XM_015278728, XM_015278775, XM_015278844, XM_015278895, XM_015280140, XM_015281895, XM_015282211, XM_015282790, XM_015284265, XM_015284266, XM_015284267, XM_015285912, XM_015285916, XM_015285918, XM_015287743, XM_015288100, XM_015289410, XM_015291663,
XM_015291988, XM_015292919, XM_015292971, XM_015293213, XM_015294281, XM_015296848, XM_418978, XM_420527
